Organism: Mus musculus (genes given as human orthologs)
Source: Harmonizome dataset MPO Gene-Phenotype Associations
Set type: phenotype
Association: gene-phenotype associations from phenotyping studies of knockout mice
Measurement: association by various assays depending on phenotype

Genes (305):
STK4, SHARPIN, NFKBIZ, SIT1, BATF, GIMAP1-GIMAP5, IL21, REL, TOM1L2, SH2D1A, BCL11A, RPL22, SEMA4A, PEDS1, LAT, SGPL1, CCR2, CADM1, HLA-DQB1, CD74, RFX5, TNFRSF21, ELK4, IL10, VAV1,
RUVBL2, ACSL3, NBN, LGALS9B, NKX2-3, LY9, CD4, SHCBP1, CDKN2A, KDELR1, NPY1R, PRMT3, TSLP, RAG1, MAPK9, CHD2, SETMAR, SPNS2, ITGAM, AP1G1, LCK, VTCN1, CLEC6A, PLA2G10, FAS,
LCP2, FOXP3, MAP4K5, ZBTB7B, IER3, ANPEP, BTK, TNIP1, IRF4, FBXO7, IFNGR2, MAVS, CD5, CD3E, CD83, IL15RA, RORC, GPR15, HLA-DQA1, RAG2, SATB1, MIR155, CD247, GRAP, USP42,
SP3, COL10A1, RNF8, CCR7, ETS1, KAZN, PTGER1, IL2, CD8B, MYSM1, PTPRC, NOD2, CD84, ZNF175, DOCK8, APOE, PRKDC, PLA2G2D, WTAP, NCR1, TCF7, SETD1A, TMEM127, SASH3, GADD45B,
GPER1, BCL2, RGS3, CYBC1, ZBTB1, PTPN22, NEDD4, IL5RA, CD48, PITX3, CD28, BLNK, EBI3, POLB, CD274, RHOH, TNFAIP3, ADCYAP1, CD8A, IRF1, HAX1, CD69, LEPR, PRKCQ, KIAA1549L,
CRTAM, ITPKB, HLA-DOA, LAIR1, PPM1D, RC3H1, RASA3, CDK6, SLC39A3, IL2RG, DIAPH1, SMAD3, FOXP2, CORO1A, NFIL3, HLA-A, PTPN13, IGHM, IL9R, RRAS, B2M, RBBP7, UNC93B1, TAP1, GCLC,
BCL6B, PNP, BCL6, HLA-DMA, PBX1, MAPK8, RNASE10, PCSK1, CCL5, CXCR2, NLRP3, PDCD1, CCR5, CD1D, CLEC4G, ESR1, CD3D, AKAP9, STK17B, RFTN1, IL21R, IFNGR1, DGKZ, IL13, ICOS,
ARID5A, ZC3H12D, TIMMDC1, MSI2, ITGB2, ITK, C3AR1, ZAP70, CXCR4, STAT4, ACP2, LIG4, NDFIP1, WDTC1, NCKAP1L, JAK3, LBR, MMP19, ATM, SETDB1, NFKBIA, MAP3K14, CCR6, NFE2L2, NFATC2IP,
PGAP3, GPR83, IL6, ARHGEF6, SCARF1, RASSF2, IL17C, E2F1, RUNX1, SIRT2, TNFSF12, PIK3CG, TOX, NCOA3, RASGRP1, DUSP4, IL7R, ITGAD, CCL13, BCL2L11, LEP, GRAP2, FBN1, CLEC10A, CDKN1A,
CISH, IL17A, REG3G, IL27, TBX21, SYK, ICOSLG, IL4R, THBS1, ASXL1, MTOR, BHLHE41, CD40LG, IL2RB, CTSV, IL23R, NR3C1, RXRA, CD44, PPP5C, CYLD, BHLHE40, NFKB2, NR1D2, DOCK2,
SPI1, MMP9, ADRM1, HNRNPLL, GADD45G, SPTA1, ITFG2, BMF, MPG, FOXN1, TNFSF15, CARD11, IL13RA1, PDCD1LG2, DCK, CIITA, IL4, THEMIS, DLL1, LAG3, CDK5RAP2, MARK2, ZNF335, MAP4K3, HIVEP2,
ITGB7, DEF6, SEMA4D, S1PR1, ID3, IL17RA, ABCG1, TP53BP1, BACH2, TESPA1, TGFB1, CHI3L1, STAT6, SYTL1, PTPN2, RSAD2, HAVCR1, DCLRE1C, PAX1, PIK3C2A, CBFB, ITGAL, CCR1, ENTPD7, PRKCH,
RHBDF2, ACKR4, NUP98, IL6ST, IL1RN

Set: abnormal cd4-positive, alpha beta t cell morphology
any structural anomaly of the subset of T lymphocytes that carry the CD4 marker, recognize intravesicular peptides bound to MHC class-II molecules, and turn on antibody production (Mammalian Phenotype Ontology, MP_0002432)
Link: http://www.informatics.jax.org/searches/Phat.cgi?id=MP:0002432
